Organism: Xenopus laevis
Source: Alliance of Genome Resources disease annotations
Evidence codes: IEA electronic annotation

Associated genes (2):
- braf.L (B-Raf proto-oncogene, serine/threonine kinase L homeolog): implicated via orthology, IEA based on BRAF (Hsa)
- braf.S (B-Raf proto-oncogene, serine/threonine kinase S homeolog): implicated via orthology, IEA based on BRAF (Hsa)

Disease: dysembryoplastic neuroepithelial tumor
A rare brain tumor that occurs in children and is characterized by long-standing, intractable partial complex seizures.
Identifier: DOID:2679
Synonyms: DNET; DNT; dysembryoplastic neuroepithelial neoplasm; dysembryoplastic neuroepithelial tumour
Parent terms: is a central nervous system benign neoplasm; is a high grade glioma
